FOXD4 (forkhead box D4)
Homo sapiens, ChEA3 tissue library, lymphatic

Content: genes co-expressed with the factor in samples of this tissue

Co-expressed genes (300):
KLK4, MAGEA2B, SPDEF, RP11-599B13.9, RP11-726G23.12, CLDN8, AMD1, C1orf116, KLK3, SORD, HES6, ACACA, KLK2, UGT2B28, CYP4F27P, ABCC4, MBOAT2, AC018865.11, TRIM49D1, NKX3-1, LIMCH1, PGBD4P8, TMPRSS2, RP11-15B17.2, RP11-140C18.2,
ACSL3, TRIM53BP, ABHD2, ENDOD1, DHCR24, ARHGAP42P1, NCAPD3, TRIM49D2, SP9, RPL12P20, OR8G3, CLGN, CLDN12, SLC45A3, PLPP6, TMEM125, SMS, UGT2B24P, KB-1562D12.3, RNF225, KLKP1, SYCE3, RP11-700F16.2, CARTPT, TRIM53AP,
MPC2, RP11-566K19.8, ATG12P2, PEX10, CYP4F30P, ELOVL7, GAGE13, MIA3, ODC1, USP24P1, CXADRP2, PGM3, DNASE2B, RP11-1315F8.2, CREB3L4, ARFGEF3, COX7B2, CH17-38B12.4, AC067940.1, RP11-566K19.11, GPR158, LAMA3, ZNF812P, C9orf152, MTND3P2,
GNMT, GTF2IP3, OR8F1P, KLF2P3, STK39, MAGEA12, STYXL2, ARHGAP42P2, MAOA, RAB6C-AS1, OR8B1P, OR52E7P, OR52E4, RP11-341B24.3, COX6CP15, KRT8, STX19, RHOU, RAB6D, PHF2P2, FADS2, IGHV1OR15-6, FOXD4L5, RP11-137L10.5, RP11-142C4.4,
RP11-20I6.1, DBI, POTEI, RP11-525G12.1, TRGJP, CSAG1, GAGE12F, GAGE12G, ECI2, CALR4P, CENPN, JPT2, RP11-346C16.6, OR52Q1P, MESP1, MAGEA3, ZG16B, RP11-32B5.2, MAPK6, ZNF519P2, SHROOM3, VCY, VCY1B, MNMIP1, RDH11,
AMACR, CDRT15P10, RP11-533K9.3, WSB2, CTA-444M12.3, RP1-207H1.2, POTEE, POTEB, CYP2C19, TAFA4, DEGS1, APPBP2, HMGN1P12, PLA2G4F, BBS4, FAR2P4, RP11-1084J3.3, CLDN7, RP11-419C19.1, USP54, AC133551.1, TP53TG3F, STEAP1, AC009237.2, EPB41L4B,
GAGE12H, RP11-26J3.4, GTF2IP6, OR8D1, HOMER2, EGF, MAGEA6, UGT2B25P, RAB4A, UAP1, OR8B4, FASN, SETD7, CTD-2265D6.2, CHRNA2, RP11-498E11.2, TRGJ1, TRGJ2, TRIM36, MAGEC2, AMELX, TMEM52, RP11-241F15.10, SACK1A, OTUD7B,
SNX18P2, AC124312.1, GLYATL1P4, RP11-285M22.2, IMPDH1P6, OR10D3, AC018865.5, CSAG4, AC142525.1, TMEFF2, HERC3, RP11-400G3.3, RP11-34H11.6, RP1-206D15.5, RWDD2A, KLK15, MYO6, NF1P2, RAB6C, DBT, IL1RAPL1, PKP3, WI2-2118C23.2, RP11-163O19.10, SLC35F2,
FOXA1, MAGEA2, RP11-191L9.5, OR8D2, FAAH, KCNN2, PATE3, CYP4F62P, AHCYP8, GLYATL1, FECH, COX7A2P1, OR8C1P, RLN1, CARS1P2, NUDT12, TCAF1, IDH1, PLPP5, RP11-299A16.1, MSMB, NBEAP1, POTEF, AMTN, CSPG5,
GS1-594A7.5, NEDD4L, RP11-497H16.8, RNF224, GRHL2, SCD, GSR, RP11-419C19.3, MAP9, CANT1, RP11-393N4.1, OR8G5, RP11-173M1.5, SORD2P, CYB5A, MEAF6, MTMR9, TLCD1, OR8X1P, RP11-536C10.20, ZNF519P3, OR7E96P, BX072566.1, SAR1B, PYCR1,
AP1M2, TP53TG3B, RP11-476J6.1, RP11-49I11.3, PGAM1P4, RP11-56P9.5, RP11-712B9.5, RP11-554D14.3, GLYATL1P2, FSHB, PRKAA1, HTR2C, CDS1, MTND2P11, ACAD8, NDRG1, CMTM4, RP11-812E19.5, RGS9BP, MRPS35, ISCA1P4, CNDP2, OR13K1P, HMGCR, BCAP29,
RP11-1J11.1, RP3-405J10.5, PFKFB2, PAK1IP1, RP11-744O11.2, ERI2, OR52E6, ALDH6A1, RP11-928F19.3, FOXD4L4, PLA2G12A, EDEM3, GRK1, SLC9A2, OR8B9P, SERP1, BNIP3P39, TIGD6, FYRD1, BDP1, KRT18, OR13H1, SYT4, RP11-268G12.2, PPP3CA
